# twothirds

Organism: Homo sapiens
Source: Harmonizome dataset GeneRIF Biological Term Annotations
Set type: biological term
Association: gene-biological term associations from literature-supported statements describing functions of genes
Measurement: association by literature curation

Genes (14):
AKT1 BIRC5 BSG EIF4G2 ESR1 FOXL2 GATA4 GATA6 LGI1 PIK3CA PSEN1 PSEN2 TPD52 VTCN1
